Organism: Homo sapiens
Source: DisGeNET, curated associations
Class: Neoplastic Process

Associated genes (44):
- EGFR (epidermal growth factor receptor): score 0.60; CGI, CTD; 3 papers
- BCL2 (BCL2 apoptosis regulator): score 0.40; CTD; 1 papers
- PIK3CA (phosphatidylinositol-4,5-bisphosphate 3-kinase catalytic subunit alpha): score 0.40; CGI; 0 papers
- PIK3CB (phosphatidylinositol-4,5-bisphosphate 3-kinase catalytic subunit beta): score 0.40; CGI; 0 papers
- TP53 (tumor protein p53): score 0.40; CGI; 0 papers
- VEGFA (vascular endothelial growth factor A): score 0.40; CTD; 1 papers
- RAD51 (RAD51 recombinase): score 0.36; CTD; 1 papers
- ERBB3 (erb-b2 receptor tyrosine kinase 3): score 0.35; CGI; 0 papers
- XRCC3 (X-ray repair cross complementing 3): score 0.35; CTD; 1 papers
- ERBB2 (erb-b2 receptor tyrosine kinase 2): score 0.34; CGI; 0 papers
- GPX1 (glutathione peroxidase 1): score 0.33; CTD; 1 papers
- MAPK1 (mitogen-activated protein kinase 1): score 0.33; CTD; 1 papers
- TGFA (transforming growth factor alpha): score 0.33; CTD; 1 papers
- DPYD (dihydropyrimidine dehydrogenase): score 0.32; CTD; 1 papers
- FANCD2 (FA complementation group D2): score 0.32; GENOMICS_ENGLAND; 0 papers
- AREG (amphiregulin): score 0.31; CTD; 1 papers
- BCL2L1 (BCL2 like 1): score 0.31; CTD; 1 papers
- CSF3 (colony stimulating factor 3): score 0.31; CTD; 1 papers
- FAT1 (FAT atypical cadherin 1): score 0.31; CTD; 1 papers
- MAL (mal, T cell differentiation protein (MAL blood group)): score 0.31; CTD; 1 papers
- RARB (retinoic acid receptor beta): score 0.31; CTD; 1 papers
- TYMS (thymidylate synthetase): score 0.31; CTD; 1 papers
- UROD (uroporphyrinogen decarboxylase): score 0.31; CTD; 1 papers
- BAP1 (BRCA1 associated deubiquitinase 1): score 0.31; CTD; 1 papers
- CEBPA (CCAAT enhancer binding protein alpha): score 0.30; CTD; 1 papers
- CYLD (CYLD lysine 63 deubiquitinase): score 0.30; CGI; 0 papers
- FANCA (FA complementation group A): score 0.30; GENOMICS_ENGLAND; 0 papers
- FANCC (FA complementation group C): score 0.30; GENOMICS_ENGLAND; 0 papers
- FANCE (FA complementation group E): score 0.30; GENOMICS_ENGLAND; 0 papers
- FANCB (FA complementation group B): score 0.30; GENOMICS_ENGLAND; 1 papers
- FANCF (FA complementation group F): score 0.30; GENOMICS_ENGLAND; 0 papers
- FANCG (FA complementation group G): score 0.30; GENOMICS_ENGLAND; 0 papers
- FGFR1 (fibroblast growth factor receptor 1): score 0.30; CGI; 0 papers
- FGFR2 (fibroblast growth factor receptor 2): score 0.30; CGI; 0 papers
- GRP (gastrin releasing peptide): score 0.30; CTD; 1 papers
- MAPK3 (mitogen-activated protein kinase 3): score 0.30; CTD; 1 papers
- STAT6 (signal transducer and activator of transcription 6): score 0.30; CTD; 1 papers
- APOBEC3B (apolipoprotein B mRNA editing enzyme catalytic subunit 3B): score 0.30; CTD; 1 papers
- PRAME (PRAME nuclear receptor transcriptional regulator): score 0.30; CTD; 1 papers
- FANCL (FA complementation group L): score 0.30; GENOMICS_ENGLAND; 0 papers
- FANCI (FA complementation group I): score 0.30; GENOMICS_ENGLAND; 0 papers
- FANCM (FA complementation group M): score 0.30; GENOMICS_ENGLAND; 1 papers
- CDC73 (cell division cycle 73): score 0.30; CGI; 0 papers
- BRIP1 (BRCA1 interacting DNA helicase 1): score 0.30; GENOMICS_ENGLAND; 0 papers

Disease: Malignant Head and Neck Neoplasm
UMLS: C0278996
